# crossover

Organism: Homo sapiens
Source: Harmonizome dataset GeneRIF Biological Term Annotations
Set type: biological term
Association: gene-biological term associations from literature-supported statements describing functions of genes
Measurement: association by literature curation

Genes (23):
SLC6A4, CYP11B1, GEN1, SHOX, APP, UCHL3, RMI1, RECQL5, PMS2, ALOX5, FGF23, CYP21A2, BLM, KIR3DL1, PTGS2, CYP11B2, TOP3A, NCF1, POLH, TNXB, CYP2A6, CYP2C19, KIR2DL4
